Organism: Homo sapiens
Source: Harmonizome dataset HMDB Metabolites of Enzymes
Set type: metabolite
Association: protein-metabolite associations by manual literature curation
Measurement: association by literature curation

Genes (120):
AGK, AKAP13, ARAF, ARHGAP29, ARHGAP45, ARHGEF2, ARHGEF28, AWAT1, AWAT2, BRAF, CDC42BPA, CDC42BPB, CDC42BPG, CDIPT, CDS1, CDS2, CEL, CHN1, CHN2, CHPT1, CIT, DAGLA, DAGLB, DEF8, DGAT1,
DGAT2, DGAT2L6, DGKA, DGKB, DGKD, DGKE, DGKG, DGKH, DGKI, DGKK, DGKQ, DGKZ, GAL3ST1, GMIP, KSR1, KSR2, LIPC, LIPE, LIPF, LIPG, LPL, MOGAT1, MOGAT2, MOGAT3, MYO9A,
MYO9B, PCYT1A, PDZD8, PGS1, PITPNM1, PLCB1, PLCB2, PLCB3, PLCB4, PLCD1, PLCD3, PLCD4, PLCE1, PLCG1, PLCG2, PLCH1, PLCH2, PLCZ1, PLEKHM1, PLEKHM1P1, PLEKHM3, PLPP1, PLPP2, PLPP3, PNLIP,
PNLIPRP1, PNLIPRP2, PNLIPRP3, PNPLA2, PNPLA3, PNPLA4, PRKCA, PRKCB, PRKCD, PRKCE, PRKCG, PRKCH, PRKCI, PRKCQ, PRKCZ, PRKD1, PRKD2, PRKD3, RACGAP1, RAF1, RAPGEF2, RASGRP1, RASGRP2, RASGRP3, RASGRP4,
RASSF1, RASSF5, ROCK1, ROCK2, SGMS1, SGMS2, SNTG1, STAC, STAC2, STAC3, TNS2, TRPC3, TRPC6, TRPC7, UNC13A, UNC13B, UNC13C, VAV1, VAV2, VAV3

Set: DG(20:4(5Z,8Z,11Z,14Z)/18:3(9Z,12Z,15Z)/0:0)
Link: http://www.hmdb.ca/metabolites/HMDB07511
